Organism: Caenorhabditis elegans
Source: WormEnrichr library GO Biological Process AutoRIF
Set type: genes linked to the term through PubMed papers that mention both

Genes (36):
abts-1 alfa-1 anoh-1 anoh-2 aqp-8 cbs-2 chn-1 clh-1 clh-3 clk-2 daf-16 erm-1 exc-4 exl-1 exp-1 gas-1 gck-3 gsp-1 hif-1 hsf-1 icln-1 isp-1 kcc-2 lgc-55 lig-4
mev-1 nkcc-1 pitp-1 skn-1 slo-1 slo-2 spi-1 tiar-2 ubc-18 ubc-20 ubc-22

Set: chloride transport (GO:0006821)
